# bacterial meningitis

Organism: Xenopus tropicalis
Source: Alliance of Genome Resources disease annotations
Evidence codes: IEA electronic annotation

A meningitis that has material basis in a bacterial infection.

Associated genes (27):
- ache (acetylcholinesterase (Cartwright blood group)): marker via orthology, IEA based on ACHE (Hsa)
- adam17 (ADAM metallopeptidase domain 17): implicated via orthology, IEA based on Adam17 (Rno)
- apcs.2 (amyloid P component, serum, gene 2): marker via orthology, IEA based on CRP (Hsa)
- apcs.3 (amyloid P component, serum gene 1): marker via orthology, IEA based on CRP (Hsa)
- bche (butyrylcholinesterase): marker via orthology, IEA based on BCHE (Hsa)
- bdnf (brain-derived neurotrophic factor): marker via orthology, IEA based on Bdnf (Rno)
- crp.1 (C-reactive protein, pentraxin-related, gene 1): marker via orthology, IEA based on CRP (Hsa)
- crp.2 (C-reactive protein, pentraxin-related, gene 2): marker via orthology, IEA based on CRP (Hsa)
- cxcl2 (C-X-C motif chemokine ligand 2): marker via orthology, IEA based on Cxcl1 (Rno)
- cysltr1 (cysteinyl leukotriene receptor 1): marker via orthology, IEA based on Cysltr1 (Rno)
- il4r (interleukin 4 receptor): marker via orthology, IEA based on IL4R (Hsa)
- il6 (interleukin 6): implicated via orthology, IEA based on Il6 (Rno)
- irak4 (interleukin 1 receptor associated kinase 4): implicated via orthology, IEA based on IRAK4 (Hsa)
- lgals3 (lectin, galactoside-binding, soluble, 3): marker via orthology, IEA based on Lgals3 (Rno)
- lgals9 (galectin 9): marker via orthology, IEA based on Lgals9l1 (Rno)
- LOC100494223 (protein S100-B): marker via orthology, IEA based on S100B (Hsa)
- LOC100494295 (cholinesterase): marker via orthology, IEA based on BCHE (Hsa)
- LOC101732654 (protegrin-3-like): marker via orthology, IEA based on Camp (Rno)
- LOC105948365 (uncharacterized LOC105948365): marker via orthology, IEA based on IL4R (Hsa)
- marco (macrophage receptor with collagenous structure): marker via orthology, IEA based on Marco (Rno)
- mmp2 (matrix metallopeptidase 2): implicated via orthology, IEA based on Mmp2 (Rno)
- mmp9.2 (matrix metallopeptidase 9 gene 2): marker via orthology, IEA based on Mmp9 (Rno) | implicated via orthology, IEA based on MMP9 (Hsa), Mmp9 (Rno)
- ngf (nerve growth factor): marker via orthology, IEA based on Ngf (Rno)
- ntrk2 (neurotrophic receptor tyrosine kinase 2): marker via orthology, IEA based on Ntrk2 (Rno)
- parp1 (poly(ADP-ribose) polymerase 1): implicated via orthology, IEA based on PARP1 (Hsa)
- rela (RELA proto-oncogene, NF-kB subunit): marker via orthology, IEA based on Rela (Rno)
- tnf (tumor necrosis factor): marker via orthology, IEA based on Tnf (Rno)

Further genes annotated to more specific terms (11):
- mmp13l (matrix metallopeptidase 13 (collagenase 3) like)
- fcrla (high affinity immunoglobulin gamma Fc receptor I)
- LOC100494132 (Fc receptor-like protein 6)
- fcrlb (Fc receptor like B)
- XB5960289 (provisional ortholog of Fc receptor like 4)
- LOC116406858 (high affinity immunoglobulin gamma Fc receptor I-like)
- tlr2 (toll like receptor 2)
- LOC116406860 (Fc receptor-like protein 3)
- LOC100485927 (toll-like receptor 2 type-2)
- fcgr1 (Fc receptor, IgG, high affinity I)
- LOC100494460 (Fc receptor-like protein 2)

Identifier: DOID:9470
Synonyms: bacterial meningitides
Parent terms: is a Central Nervous System Bacterial Infections; is a meningitis
Child terms with annotated genes: meningococcal meningitis (5); haemophilus meningitis (8)
